Organism: Rattus norvegicus
Source: Gene Ontology annotations
Aspect: biological process
Evidence codes: IBA biological aspect of ancestor; IEA electronic annotation; IEP expression pattern; IMP mutant phenotype; ISO sequence orthology; ISS sequence or structural similarity

Genes annotated directly (37):
- AABR07063281.1: involved in, IEA
- Arl6 (ARF like GTPase 6): acts upstream of or within, ISO | involved in, IBA; ISO
- Armc9 (armadillo repeat containing 9): involved in, IEA; ISS; IBA
- B9d1 (B9 domain containing 1): acts upstream of or within, ISO | involved in, ISS; IBA; ISO
- Bbip1 (BBSome interacting protein 1): involved in, IEA; IBA; ISO
- C2cd3 (C2 domain containing 3 centriole elongation regulator): acts upstream of or within, ISO | involved in, IEA
- Cep70 (centrosomal protein 70): involved in, IEA; IBA
- Cep83 (centrosomal protein 83): acts upstream of or within, ISO | involved in, ISS; IBA; ISO
- Cep89 (centrosomal protein 89): acts upstream of or within, ISO | involved in, IEA; IBA; ISO
- Cfap263 (cilia and flagella associated protein 263): acts upstream of or within, ISO | involved in, IBA; IEA; ISO
- Cibar2 (CBY1 interacting BAR domain containing 2): involved in, IEA; IBA
- Disc1 (DISC1 scaffold protein): involved in, IMP PMID:20531939; IBA
- Dync2h1 (dynein cytoplasmic 2 heavy chain 1): acts upstream of or within, ISO | involved in, IEP PMID:8832411; IBA; IEA
- Dzip1 (DAZ interacting zinc finger protein 1): acts upstream of or within, ISO | involved in, IBA; IEA; ISO
- Dzip1l (DAZ interacting zinc finger protein 1-like): acts upstream of or within, ISO | involved in, ISS; IBA; IEA; ISO
- Fbf1 (Fas binding factor 1): acts upstream of or within, ISO | involved in, IEA; IBA; ISO
- Galnt11 (polypeptide N-acetylgalactosaminyltransferase 11): involved in, ISS
- Ift20 (intraflagellar transport 20): acts upstream of or within, ISO | involved in, IBA; IEA; ISO
- Ift38 (intraflagellar transport 38): acts upstream of or within, ISO | involved in, ISS; IBA; IEA; ISO
- Ift81 (intraflagellar transport 81): involved in, IEA; ISS; ISO
- Intu (inturned planar cell polarity protein): acts upstream of or within, ISO | involved in, IEA; ISS; IBA; ISO
- Iqcb1 (IQ motif containing B1): involved in, IEA; IBA; ISO
- Kiaa0586 (KIAA0586 homolog): acts upstream of or within, ISO | involved in, IBA; ISO
- Mcidas (multiciliate differentiation and DNA synthesis associated cell cycle protein): acts upstream of or within, ISO | involved in, ISS
- Notch1 (notch receptor 1): involved in, ISS
- Ofd1 (Ofd1 centriole and centriolar satellite protein): involved in, IMP PMID:27196396; ISO
- Ptpdc1 (protein tyrosine phosphatase domain containing 1): acts upstream of or within, ISO | involved in, IEA
- Rsph4a (radial spoke head component 4A): involved in, IEA
- Rsph6a (radial spoke head 6 homolog A): involved in, IEA
- Sclt1 (sodium channel and clathrin linker 1): acts upstream of or within, ISO | involved in, ISS; IBA; IEA; ISO
- Septin7 (septin 7): involved in, ISS
- Tekt3 (tektin 3): involved in, ISS (results in morphogenesis of sperm flagellum); IBA; IEA; ISO
- Tmem231 (transmembrane protein 231): acts upstream of or within, ISO | involved in, ISS; IBA; ISO
- Tmem67 (transmembrane protein 67): involved in, IMP PMID:19515853; IEA; ISS; IBA; 1 more
- Trappc14 (trafficking protein particle complex subunit 14): involved in, IEA; IBA; ISO
- Wdpcp (WD repeat containing planar cell polarity effector): acts upstream of or within, ISO | involved in, ISS
- Wdr35 (WD repeat domain 35): involved in, IEA; ISS; IBA; ISO

Genes annotated directly: acts upstream of or within, ISO | involved in, ISS; ISO (4):
- Ahi1 (Abelson helper integration site 1)
- Fuz (fuzzy planar cell polarity protein)
- Ift172 (intraflagellar transport 172)
- Tmem107 (transmembrane protein 107)

Genes annotated directly: involved in, ISS; ISO (14):
Actr3, Cep19, Cfap20, Dnaaf1, Fam161a, Foxj1, Gsn, Micall1, Nme7, Plk4, Ptpn23, Rab34, Snap29, Tmem216

Genes annotated directly: involved in, IBA (18):
- Cdc14a (cell division cycle 14A)
- Cfap161 (cilia and flagella associated protein 161)
- Dusp23 (dual specificity phosphatase 23)
- Ehd2 (EH-domain containing 2)
- Ehd4 (EH-domain containing 4)
- Fbxw8 (F-box and WD repeat domain containing 8)
- Kif2a (kinesin family member 2A)
- Kif2b (kinesin family member 2B)
- Kif2c (kinesin family member 2C)
- Kif3c (kinesin family member 3C)
- Mak (male germ cell-associated kinase)
- Rilpl1 (Rab interacting lysosomal protein-like 1)
- Rilpl2 (Rab interacting lysosomal protein-like 2)
- Tekt1 (tektin 1)
- Tekt2 (tektin 2)
- Tekt4 (tektin 4)
- Tekt5 (tektin 5)
- Ttc39c (tetratricopeptide repeat domain 39C)

Genes annotated directly: involved in, ISO (26):
Alpk1 Bbs5 Ccdc15 Ccdc66 Cep126 Cep290 Cfap53 Cfap70 Dync2i1 Dynlt2b Erich3 Exoc4 Kctd10 Mcrs1 Ocrl Prickle1 Rab29 Rab3ip Rpgr Spag16 Tctn1 Tmem237 Togaram1 Ttbk2 Ubxn10
Yif1b

Genes annotated directly: involved in, ISS; IBA; IEA; ISO (8):
B9d2, Cep162, Cep41, Dcdc2a, Ehd1, Rab8a, Tctn2, Txndc15

Genes annotated directly: involved in, IEA; ISO (37):
- 4933427D14Rikl (RIKEN cDNA 4933427D14 gene like)
- Adamts20 (ADAM metallopeptidase with thrombospondin type 1 motif, 20)
- Adamts9 (ADAM metallopeptidase with thrombospondin type 1 motif, 9)
- Arl13b (ARF like GTPase 13B)
- Atp6v1d (ATPase H+ transporting V1 subunit D)
- Bbs4 (Bardet-Biedl syndrome 4)
- Bbs9 (Bardet-Biedl syndrome 9)
- Cc2d2a (coiled-coil and C2 domain containing 2A)
- Ccdc57 (coiled-coil domain containing 57)
- Cfap221 (cilia and flagella associated protein 221)
- Cfap298 (cilia and flagella associated protein 298)
- Cfap54 (cilia and flagella associated protein 54)
- Cfap58 (cilia and flagella associated protein 58)
- Cibar1 (CBY1 interacting BAR domain containing 1)
- Drc2 (dynein regulatory complex subunit 2)
- Dync2i2 (dynein 2 intermediate chain 2)
- Fhdc1 (FH2 domain containing 1)
- Flna (filamin A)
- Hoatz (HOATZ cilia and flagella associated protein)
- Ift43 (intraflagellar transport 43)
- Ift74 (intraflagellar transport 74)
- Kif24 (kinesin family member 24)
- Kif3b (kinesin family member 3B)
- Lrrc45 (leucine rich repeat containing 45)
- Ndufaf2
- Nek1 (NIMA-related kinase 1)
- Nphp3 (nephrocystin 3)
- Nudcd3 (NudC domain containing 3)
- Pcm1 (pericentriolar material 1)
- Pla2g3 (phospholipase A2, group III)
- Rab17 (RAB17, member RAS oncogene family)
- Rab23 (RAB23, member RAS oncogene family)
- Rfx3 (regulatory factor X3)
- Stk36 (serine/threonine kinase 36)
- Tbc1d31 (TBC1 domain family, member 31)
- Usp9x (ubiquitin specific peptidase 9, X-linked)
- Wdr11 (WD repeat domain 11)

Genes annotated directly: involved in, IBA; IEA; ISO (6):
Cep20, Cep250, Pibf1, Poc1b, Tctn3, Unc119b

Genes annotated directly: acts upstream of or within, ISO (32):
- Abcc4 (ATP binding cassette subfamily C member 4)
- Ablim3 (actin binding LIM protein family, member 3)
- Actr2 (actin related protein 2)
- Alms1 (ALMS1, centrosome and basal body associated protein)
- B3glct (beta 3-glucosyltransferase)
- Cby1 (chibby 1, beta catenin antagonist)
- Ccdc42 (coiled-coil domain containing 42)
- Celsr2 (cadherin, EGF LAG seven-pass G-type receptor 2)
- Celsr3 (cadherin, EGF LAG seven-pass G-type receptor 3)
- Cfap410 (cilia and flagella associated protein 410)
- Dnah5 (dynein, axonemal, heavy chain 5)
- Dnai2 (dynein, axonemal, intermediate chain 2)
- Dync2li1 (dynein cytoplasmic 2 light intermediate chain 1)
- E2f4 (E2F transcription factor 4)
- Fnbp1l (formin binding protein 1-like)
- Fsip1 (fibrous sheath interacting protein 1)
- Gmnc (geminin coiled-coil domain containing)
- Inpp5e (inositol polyphosphate-5-phosphatase E)
- Lama5 (laminin subunit alpha 5)
- Nme5 (NME/NM23 family member 5)
- Onecut1 (one cut homeobox 1)
- Onecut2 (one cut homeobox 2)
- Pcnt (pericentrin)
- Pkhd1 (PKHD1 ciliary IPT domain containing fibrocystin/polyductin)
- Rfx4 (regulatory factor X4)
- Ro60 (Ro60, Y RNA binding protein)
- Rpgrip1l (Rpgrip1-like)
- Tbc1d32 (TBC1 domain family, member 32)
- Ttll3 (tubulin tyrosine ligase like 3)
- Ttll8 (tubulin tyrosine ligase like 8)
- Wwtr1 (WW domain containing transcription regulator 1)
- Zfp423 (zinc finger protein 423)

Genes annotated directly: involved in, IBA; ISO (6):
- Bbs2 (Bardet-Biedl syndrome 2)
- Cep164 (centrosomal protein 164)
- Dnmbp (dynamin binding protein)
- Fam149b1 (family with sequence similarity 149, member B1)
- Ift52 (intraflagellar transport 52)
- Snx10 (sorting nexin 10)

Genes annotated directly: acts upstream of or within, ISO | involved in, IBA (10):
- Ablim1 (actin-binding LIM protein 1)
- Atxn10 (ataxin 10)
- Elmod1 (ELMO domain containing 1)
- Elmod3 (ELMO domain containing 3)
- Ift46 (intraflagellar transport 46)
- Ift54 (intraflagellar transport 54)
- Ift80 (intraflagellar transport 80)
- Iqub (IQ motif and ubiquitin domain containing)
- Nme8 (NME/NM23 family member 8)
- Wdr19 (WD repeat domain 19)

Genes annotated directly: acts upstream of or within, ISO | involved in, IEA; ISO (7):
- Bbs1 (Bardet-Biedl syndrome 1)
- Ccno (cyclin O)
- Ift122 (intraflagellar transport 122)
- Ift140 (intraflagellar transport 140)
- Mkks (MKKS centrosomal shuttling protein)
- Rabl2 (RAB, member of RAS oncogene family like 2)
- Ttc8 (tetratricopeptide repeat domain 8)

Genes annotated directly: involved in, ISS; IBA; ISO (9):
- Arl3 (ARF like GTPase 3)
- Asap1 (ArfGAP with SH3 domain, ankyrin repeat and PH domain 1)
- Cilk1 (ciliogenesis associated kinase 1)
- Ehd3 (EH-domain containing 3)
- Mks1 (MKS transition zone complex subunit 1)
- Parva (parvin, alpha)
- Rfx2 (regulatory factor X2)
- Septin2 (septin 2)
- Tmem138 (transmembrane protein 138)

Genes annotated directly: acts upstream of or within, ISO | involved in, ISO (6):
Ccdc28b, Cplane1, Cplane2, Dtnbp1, Ift88, Kif3a

Genes annotated directly: involved in, ISS; IEA; ISO (5):
- Avil (advillin)
- Ift56 (intraflagellar transport 56)
- Kif27 (kinesin family member 27)
- Ssx2ip (SSX family member 2 interacting protein)
- Tmem17 (transmembrane protein 17)

Shown not to apply (4):
- Ift25 (intraflagellar transport 25): involved in, ISO
- Rab1a (RAB1A, member RAS oncogene family): involved in, ISO
- C8h11orf97 (similar to human chromosome 11 open reading frame 97): involved in, ISO
- Rab8b (RAB8B, member RAS oncogene family): involved in, ISO

Further genes annotated to more specific terms (135):
Ak7, Akap4, Arl13a, Armc12, Armc2, Atmin, Axdnd1, Bbof1, Bbs10, Bbs7, Cabcoco1, Ccdc13, Ccdc146, Ccdc159, Ccdc181, Ccdc183, Ccdc188, Ccdc38, Ccdc39, Ccdc40, Ccdc63, Cep128, Cep131, Cep350, Cep78,
Cfap119, Cfap157, Cfap206, Cfap43, Cfap44, Cfap46, Cfap47, Cfap57, Cfap61, Cfap65, Cfap69, Cfap91, Cfap97d1, Clcn4, Cpap, Csnk1d, Daw1, Dctn1, Dcx, Dnaaf11, Dnaaf19, Dnaaf2, Dnaaf3, Dnaaf4, Dnaaf5,
Dnaaf6, Dnaaf8, Dnah1, Dnah12, Dnah17, Dnah2, Dnah3, Dnah7, Dnah8, Dnai1, Dnai3, Dnai4, Dnajb13, Dnal1, Dnali1, Dnhd1, Drc1, Drc4, Drc7, Drc9, Dynll1, Enkd1, Exoc5, Fbxo24, Fsip2,
Gfy, Gk2, Gorab, Hydin, Ift57, Iqcn, Jhy, Kcnf1, Kcnj10, Kcnq1, Klc3, Lrguk, Lrrc23, Lrrc46, Mapre1, Meig1, Mir34b, Mir34c, Mir449a, Mir449c, Misfa, Mns1, Mycbpap, Neurl1, Noto,
Nsun7, Odad1, Odad2, Odad3, Odad4, Pcdh15, Pdcl2, Pfn4, Pierce1, Pierce2, Poc1a, Rp1, Rp1l1, Rsph1, Rsph9, Spaca9, Spag1, Spag17, Spag6l, Spata6, Spef1, Spef2, Stil, Tbc1d21, Tpgs1,
Ttc12, Ttll1, Ttll5, Ube2b, Ulk4, Vangl2, Vdac3, Wdr44, Zmynd10, Zmynd12

GO term: cilium assembly
The assembly of a cilium, a specialized eukaryotic organelle that consists of a filiform extrusion of the cell surface. Each cilium is bounded by an extrusion of the cytoplasmic membrane, and contains a regular longitudinal array of microtubules, anchored basally in a centriole.
Identifier: GO:0060271
Synonyms: ciliogenesis; cilium formation; microtubule-based flagellum assembly
Parent terms: is a cilium organization; is a organelle assembly; is a plasma membrane bounded cell projection assembly
Child terms with annotated genes: axoneme assembly (108); intraciliary transport involved in cilium assembly (7); motile cilium assembly (103); cytosolic ciliogenesis (5); trans-Golgi to periciliary membrane compartment transport (1); ciliary transition zone assembly (3); non-motile cilium assembly (58)
